Organism: Mus musculus
Source: Rat Genome Database disease ontology annotations
Evidence codes: IMP mutant phenotype; ISO sequence orthology

Genes annotated directly (16):
- Abo (ABO, alpha 1-3-N-acetylgalactosaminyltransferase and alpha 1-3-galactosyltransferase): ISO from CTD PMID:22387998
- Aco1 (aconitase 1): ISO PMID:19342511
- Cftr (CF transmembrane conductance regulator): ISO PMID:15905414
- Egr1 (early growth response 1): IMP PMID:24385009
- Il27 (interleukin 27): ISO PMID:31702083
- Kcna1 (potassium voltage-gated channel, shaker-related subfamily, member 1): ISO from ClinVar PMID:28492532
- Nos2 (nitric oxide synthase 2, inducible): ISO from CTD PMID:12481160
- Pla2g4a (phospholipase A2, group IVA (cytosolic, calcium-dependent)): ISO from CTD PMID:18451993
- Psca (prostate stem cell antigen): ISO from CTD PMID:22387998
- Ptgs2 (prostaglandin-endoperoxide synthase 2): ISO from CTD PMID:12481160
- Setd5 (SET domain containing 5): ISO from ClinVar PMID:25741868
- Slc11a2 (solute carrier family 11 (proton-coupled divalent metal ion transporters), member 2): ISO PMID:19342511
- Stat3 (signal transducer and activator of transcription 3): ISO PMID:24385009
- Tfrc (transferrin receptor): ISO PMID:19342511
- Tgfb1 (transforming growth factor, beta 1): ISO from CTD PMID:12868675
- Vegfa (vascular endothelial growth factor A): ISO PMID:18622701

Disease: duodenal ulcer
A PEPTIC ULCER located in the DUODENUM.
Identifier: DOID:1724
Synonyms: Curling's ulcer; Curling's ulcers; Curling ulcer; duodenal ulcers; stress ulcer
Parent terms: is a peptic ulcer disease
